# spermidine BOSS

Organism: Homo sapiens
Source: Enrichr library DSigDB
Set type: genes related to a drug: targets, kinase assay hits, perturbation signatures and literature links
Resource: http://tanlab.ucdenver.edu/DSigDB/DSigDBv1.0/

Genes (39):
- SIRT1 (sirtuin 1)
- CHRM5 (cholinergic receptor muscarinic 5)
- REXO1L1P (REXO1 like 1, pseudogene)
- PCNA (proliferating cell nuclear antigen)
- AK5 (adenylate kinase 5)
- TXN (thioredoxin)
- EIF5 (eukaryotic translation initiation factor 5)
- SLC7A1 (solute carrier family 7 member 1)
- TNF (tumor necrosis factor)
- PRDX2 (peroxiredoxin 2)
- CASP3 (caspase 3)
- SMOX (spermine oxidase)
- ATP1B1 (ATPase Na+/K+ transporting subunit beta 1)
- ROS1 (ROS proto-oncogene 1, receptor tyrosine kinase)
- RSS
- SLC25A21 (solute carrier family 25 member 21)
- SHBG (sex hormone binding globulin)
- IL6 (interleukin 6)
- AZIN1 (antizyme inhibitor 1)
- CYP2C9 (cytochrome P450 family 2 subfamily C member 9)
- EHMT2 (euchromatic histone lysine methyltransferase 2)
- LGALS13 (galectin 13)
- INS (insulin)
- SRMS (src-related kinase lacking C-terminal regulatory tyrosine and N-terminal myristylation sites)
- DHPS (deoxyhypusine synthase)
- SLC25A20 (solute carrier family 25 member 20)
- HOXD13 (homeobox D13)
- CYTL1 (cytokine like 1)
- CFB (complement factor B)
- PLA2G7 (phospholipase A2 group VII)
- MPO (myeloperoxidase)
- CHRM1 (cholinergic receptor muscarinic 1)
- THPO (thrombopoietin)
- BBS9 (Bardet-Biedl syndrome 9)
- SRM (spermidine synthase)
- MBTPS2 (membrane bound transcription factor peptidase, site 2)
- ATP8A2 (ATPase phospholipid transporting 8A2)
- CYP1A2 (cytochrome P450 family 1 subfamily A member 2)
- TYRP1 (tyrosinase related protein 1)
